# Experimental Radiation Injuries

Organism: Homo sapiens
Source: Rat Genome Database disease ontology annotations
Evidence codes: EXP inferred from experiment; ISO sequence orthology

Experimentally produced harmful effects of ionizing or non-ionizing RADIATION in CHORDATA animals.

Genes annotated directly (28):
- AGTR1 (angiotensin II receptor type 1): ISO PMID:14982483
- AGTR2 (angiotensin II receptor type 2): ISO PMID:14982483
- AIF1 (allograft inflammatory factor 1): ISO PMID:19070908
- CASP3 (caspase 3): treatment, ISO PMID:24939579
- CASP8 (caspase 8): treatment, ISO PMID:24939579
- CASP9 (caspase 9): treatment, ISO PMID:24939579
- CCN2 (cellular communication network factor 2): ISO PMID:19080126
- ENG (endoglin): ISO PMID:22151990; ISO PMID:23022174
- FAS (Fas cell surface death receptor): ISO PMID:9927315
- HIF1A (hypoxia inducible factor 1 subunit alpha): EXP from CTD PMID:23065176; ISO PMID:15161688
- HMOX1 (heme oxygenase 1): treatment, ISO PMID:22247972
- IFNG (interferon gamma): EXP from CTD PMID:11121210
- IGF2 (insulin like growth factor 2): ISO PMID:11213353
- IL10 (interleukin 10): ISO PMID:23968122 | treatment, ISO PMID:23788042
- IL18 (interleukin 18): EXP from CTD PMID:11121210
- IL1B (interleukin 1 beta): EXP from CTD PMID:11121210
- LCN2 (lipocalin 2): ISO PMID:23331620
- MAPK1 (mitogen-activated protein kinase 1): EXP from CTD PMID:22247605
- MAPK3 (mitogen-activated protein kinase 3): EXP from CTD PMID:22247605
- MIR122 (microRNA 122): EXP from CTD PMID:32422326
- NOS1 (nitric oxide synthase 1): EXP from CTD PMID:20726721
- PCNA (proliferating cell nuclear antigen): EXP from CTD PMID:21931560
- PECAM1 (platelet and endothelial cell adhesion molecule 1): ISO PMID:22227376
- PTGS1 (prostaglandin-endoperoxide synthase 1): ISO PMID:17699727
- PTGS2 (prostaglandin-endoperoxide synthase 2): ISO PMID:17699727
- SOD1 (superoxide dismutase 1): EXP from CTD PMID:22247605
- SOD2 (superoxide dismutase 2): EXP from CTD PMID:11121210
- TNF (tumor necrosis factor): EXP from CTD PMID:11121210

Identifier: DOID:9000855
Synonyms: Experimental Radiation Injury
Parent terms: is a Radiation Injuries; is a Animal Disease Models
